Set: GOBP_FATTY_ACID_CATABOLIC_PROCESS
Species: Homo sapiens
Database: MSigDB 2026.2.Hs, GO biological process
Description: fatty acid catabolic process
Exact source: GO:0009062

Members (95):
HAO1, CRAT, PEX2, PLIN5, NUDT19, GCDH, IRS2, ACADVL, CES1, PPARD, HSD17B4, HSD17B10, ETFA, ACADS, ACAD10, SLC27A2, ACADM, CPT1A, ETFB, DECR2, ACAA1, ACOX2, ACOX1, PLA2G15, MLYCD,
AKT1, ABCD3, ADTRP, MTLN, PPARA, CPT1B, AMACR, TYSND1, ADIPOQ, AKT2, LPIN2, CYP4F12, FAAH, LONP2, CYP4A11, ACADL, MCAT, PCCA, CYP4F3, ECHDC2, PCCB, MCEE, CROT, ACOT7, SLC25A17,
ABCD1, ECI1, CYP4F2, ACOXL, ABCB11, ACAA2, LPIN3, AIG1, LPIN1, CPT2, HADH, ACOX3, PEX13, ECHDC1, HADHA, ENSG00000293349, LEP, TWIST1, ABHD1, ECHS1, IRS1, ACAT1, ETFDH, ETFBKMT, ABHD3,
EHHADH, MFSD2A, PHYH, AUH, ABCD2, ABHD2, SCP2, HADHB, ACACB, BDH2, HACL1, ACBD5, ECH1, ABCD4, DECR1, IVD, HACL2, ECI2, ACAD11, ACOT8
